RNA polymerase I transcription regulator complex
Saccharomyces cerevisiae S288C, Gene Ontology annotations

A transcription factor complex that acts at a regulatory region of a gene transcribed by RNA polymerase I.

Identifier: GO:0000120
Parent terms: is a transcription regulator complex; is a nuclear protein-containing complex; part of nucleolus
Child terms with annotated genes: RNA polymerase I upstream activating factor complex (9); RNA polymerase I core factor complex (3)
Aspect: cellular component
Evidence codes: IEA electronic annotation

Genes annotated directly (1):
- RRN7 (Rrn7p): part of, IEA

Further genes annotated to more specific terms (11):
RRN10, HHF1, HHT2, HHT1, RRN11, RRN5, RRN6, UAF30, HHF2, TRI1, RRN9
